increased lymph node number
Mus musculus, Mouse Genome Informatics, Mammalian Phenotype annotations of single-gene genotypes

greater than the normal number of lymph nodes

Identifier: MP:0002218
Parent terms: is a abnormal lymph node number

Genes whose perturbation gives this phenotype (1):
- Foxc2 (forkhead box C2): Foxc2<tm1Miu>/Foxc2<+> PMID:12719382
